Gene list: Chronic Neutrophilic Leukemia
Species: Homo sapiens
Database: Enrichr library DisGeNET
Set type: genes associated with a disease
Resource: https://www.disgenet.org

Genes (17):
CSF2, ABL1, SEPTIN11, CEL, SOAT1, JAK1, LAMC2, SETBP1, CSF3, KMT2A, JAK2, BIRC3, ASXL1, CSF3R, CALR, BCR, MTTP
